T cell activation involved in immune response
Danio rerio, Gene Ontology annotations

The change in morphology and behavior of a mature or immature T cell resulting from exposure to a mitogen, cytokine, chemokine, cellular ligand, or an antigen for which it is specific, leading to the initiation or perpetuation of an immune response.

Identifier: GO:0002286
Parent terms: is a lymphocyte activation involved in immune response; is a T cell activation
Child terms with annotated genes: alpha-beta T cell activation involved in immune response (1); T cell activation via T cell receptor contact with antigen bound to MHC molecule on antigen presenting cell (1); T cell differentiation involved in immune response (1)
Aspect: biological process
Evidence codes: IBA biological aspect of ancestor; IDA direct assay

Genes annotated directly (4):
- cd83 (CD83 molecule): acts upstream of or within, IDA PMID:25445909
- ifnphi3 (interferon phi 3): involved in, IBA
- cd209 (CD209 molecule): acts upstream of or within, IDA PMID:25445909
- cd86 (CD86 molecule): acts upstream of or within, IDA PMID:25445909

Further genes annotated to more specific terms (2):
- plxna1a (plexin A1a)
- batf (basic leucine zipper ATF-like transcription factor)
